Organism: Mus musculus
Source: Gene Ontology annotations
Aspect: biological process
Evidence codes: IBA biological aspect of ancestor; IEA electronic annotation; IGI genetic interaction; IMP mutant phenotype; ISO sequence orthology; ISS sequence or structural similarity

Genes annotated directly (10):
- Slc38a8 (solute carrier family 38, member 8): acts upstream of or within, IMP PMID:36735752
- Aspa (aspartoacylase): involved in, IGI with Nat8l PMID:28077719
- Got2 (glutamatic-oxaloacetic transaminase 2, mitochondrial): involved in, ISS; IEA
- Ddo (D-aspartate oxidase): acts upstream of or within, IMP PMID:16525061 | involved in, IBA
- Nat8l (N-acetyltransferase 8-like): involved in, IGI with Aspa PMID:28077719
- Got1 (glutamic-oxaloacetic transaminase 1, soluble): involved in, ISS; ISO
- Ass1 (argininosuccinate synthetase 1): involved in, ISO
- Bloc1s6 (biogenesis of lysosomal organelles complex-1, subunit 6, pallidin): involved in, IMP PMID:28701731
- Adss1 (adenylosuccinate synthase 1): involved in, ISO
- Adss2 (adenylosuccinate synthase 2): involved in, ISO

Further genes annotated to more specific terms (1):
Got1l1

GO term: aspartate metabolic process
The chemical reactions and pathways involving aspartate, the anion derived from aspartic acid, 2-aminobutanedioic acid.
Identifier: GO:0006531
Synonyms: aspartate metabolism
Parent terms: is a amino acid metabolic process; is a dicarboxylic acid metabolic process
Child terms with annotated genes: L-aspartate biosynthetic process (4); L-aspartate catabolic process (5)
